Organism: Xenopus tropicalis
Source: Gene Ontology annotations
Aspect: molecular function
Evidence codes: IEA electronic annotation

Genes annotated directly (1):
- alg12 (ALG12, alpha-1,6-mannosyltransferase): enables, IEA

GO term: dol-P-Man:Man(7)GlcNAc(2)-PP-Dol alpha-1,6-mannosyltransferase activity
Catalysis of the reaction: an alpha-D-Man-(1->2)-alpha-D-Man-(1->2)-alpha-D-Man-(1->3)-[alpha-D-Man-(1->2)-alpha-D-Man-(1->3)-alpha-D-Man-(1->6)]-beta-D-Man-(1->4)-beta-D-GlcNAc-(1->4)-alpha-D-GlcNAc-diphospho-di-trans,poly-cis-dolichol + a di-trans,poly-cis-dolichyl beta-D-mannosyl phosphate = an alpha-D-Man-(1->2)-alpha-D-Man-(1->2)-alpha-D-Man-(1->3)-[alpha-D-Man-(1->2)-alpha-D-Man-(1->3)-[alpha-D-Man-(1->6)]-alpha-D-Man-(1->6)]-beta-D-Man-(1->4)-beta-D-GlcNAc-(1->4)-alpha-D-GlcNAc-diphospho-di-trans,poly-cis-dolichol + a di-trans,poly-cis-dolichyl phosphate + H+.
Identifier: GO:0052917
Synonyms: dolichyl-P-mannose:Man(7)GlcNAc(2)-PP-dolichyl mannosyltransferase activity; dolichyl-pyrophosphate Man7GlcNAc2 alpha-1,6-mannosyltransferase activity
Parent terms: is a alpha-1,6-mannosyltransferase activity; is a GlcNAc(2)-PP-Dol mannosyltransferase activity
